Gene list: tlr5
Species: Homo sapiens
Database: Harmonizome dataset GeneRIF Biological Term Annotations
Description: toll-like receptor 5. This gene encodes a member of the toll-like receptor (TLR) family, which plays a fundamental role in pathogen recognition and activation of innate immune responses. These receptors recognize distinct pathogen-associated molecular patterns that are expressed on infectious agents. The protein encoded by this gene recognizes bacterial flagellin, the principal component of bacterial flagella and a virulence factor. The activation of this receptor mobilizes the nuclear factor NF-kappaB, which in turn activates a host of inflammatory-related target genes. Mutations in this gene have been associated with both resistance and susceptibility to systemic lupus erythematosus, and susceptibility to Legionnaire disease.[provided by RefSeq, Dec 2009] (NCBI Entrez Gene Database, 7100)
Set type: biological term
Association: gene-biological term associations from literature-supported statements describing functions of genes
Measurement: association by literature curation

Genes (32):
- NOD2 (nucleotide binding oligomerization domain containing 2)
- FAS (Fas cell surface death receptor)
- TLR8 (toll like receptor 8)
- TSLP (thymic stromal lymphopoietin)
- LTF (lactotransferrin)
- TLR2 (toll like receptor 2)
- TLR5 (toll like receptor 5)
- TLR3 (toll like receptor 3)
- TLR4 (toll like receptor 4)
- MAPK14 (mitogen-activated protein kinase 14)
- FOXP3 (forkhead box P3)
- MUC1 (mucin 1, cell surface associated)
- TLR9 (toll like receptor 9)
- TLR10 (toll like receptor 10)
- TNF (tumor necrosis factor)
- DEFB1 (defensin beta 1)
- FASLG (Fas ligand)
- PIK3CA (phosphatidylinositol-4,5-bisphosphate 3-kinase catalytic subunit alpha)
- TICAM1 (TIR domain containing adaptor molecule 1)
- PTPN2 (protein tyrosine phosphatase non-receptor type 2)
- PRKD1 (protein kinase D1)
- PIK3R1 (phosphoinositide-3-kinase regulatory subunit 1)
- IL1B (interleukin 1 beta)
- CXCL8 (C-X-C motif chemokine ligand 8)
- EGFR (epidermal growth factor receptor)
- TLR6 (toll like receptor 6)
- DEFB4A (defensin beta 4A)
- TLR7 (toll like receptor 7)
- MYD88 (MYD88 innate immune signal transduction adaptor)
- TGFA (transforming growth factor alpha)
- IL17C (interleukin 17C)
- TLR1 (toll like receptor 1)
